Organism: Homo sapiens
Source: DisGeNET, all sources
Class: Neoplastic Process

Score below 0.1, mostly text-mined (10):
BRAF, KRAS, KIT, NRAS, SLC26A4, SYP, TG, NKX2-1, NCOA4, SMUG1

Disease: Struma Ovarii
UMLS: C0038478
